GO term: phosphorelay response regulator activity
Species: Saccharomyces cerevisiae S288C
Database: Gene Ontology annotations
Description: Responds to a phosphorelay sensor to initiate a change in cell state or activity. The activity of the response regulator is regulated by transfer of a phosphate from a histidine residue in the sensor, to an aspartate residue in the response regulator. Many but not all response regulators act as transcriptional regulators to elicit a response.
Identifier: GO:0000156
Parent terms: is a molecular transducer activity
Aspect: molecular function
Evidence codes: IBA biological aspect of ancestor; IDA direct assay; IEA electronic annotation; IMP mutant phenotype

Genes annotated directly (2):
- SKN7 (kinase-regulated stress-responsive transcription factor SKN7): enables, IDA PMID:11073911; IMP PMID:11073911; IEA
- SSK1 (mitogen-activated protein kinase kinase kinase SSK1): enables, IMP PMID:8183345; IBA; IEA
